Langerhans cell, Bone marrow
Homo sapiens, CellMarker 2.0

Cell Ontology: CL:0000453
Papers: Human dendritic cell subsets: an update. Immunology 2018 (PMID 29313948)
Tissue: Bone marrow
Condition: normal

Marker genes (5):
- CD207 (CD207 molecule): review (PMID 29313948)
- EPCAM (epithelial cell adhesion molecule): review (PMID 29313948)
- TACSTD2 (tumor associated calcium signal transducer 2): reported as TROP2; review (PMID 29313948)
- E-Cadherin: review (PMID 29313948)
- CD1A (CD1a molecule): review (PMID 29313948)
